dilated cardiomyopathy-hypergonadotropic hypogonadism syndrome
Mus musculus, Alliance of Genome Resources disease annotations

A syndrome characterized by dilated cardiomyopathy and hypergonadotropic hypogonadism that has material basis in heterozygous mutation in the LMNA gene on chromosome 1q22.

Identifier: DOID:0111584
Synonyms: cardiogenital syndrome; cardiomyopathy with primary testicular failure; congestive cardiomyopathy-hypergonadotropic hypogonadism syndrome; congestive cardiomyopathy with hypergonadotropic hypogonadism; congestive or dilated cardiomyopathy with hypergonadotropic hypogonadism; dilated cardiomyopathy with hypergonadotropic hypogonadism
Parent terms: is a autosomal dominant disease; is a dilated cardiomyopathy; is a gonadal dysgenesis; is a syndrome; is a Laminopathies
Evidence codes: IEA electronic annotation

Associated genes (1):
- Lmna (lamin A): implicated via orthology, IEA based on LMNA (Hsa)
